protein localization to mitotic spindle pole body
Candida dubliniensis CD36, Gene Ontology annotations

A process in which a protein is transported to, or maintained in, a location within a mitotic spindle pole body.

Identifier: GO:1902440
Synonyms: protein localisation in mitotic spindle pole body; protein localisation to mitotic spindle pole body; protein localization in mitotic spindle pole body
Parent terms: is a protein localization to spindle pole body
Aspect: biological process
Evidence codes: IEA electronic annotation

Genes annotated directly (1):
- CDC14 (phosphoprotein phosphatase): acts upstream of or within, IEA
